YAPC
Homo sapiens, Enrichr library DepMap WG CRISPR Screens Broad CellLines 2019

Set type: genes whose CRISPR knockout reduces the fitness of a cancer cell line
Resource: https://depmap.org/

Genes (286):
ILK CYRIB GCSH ZNF506 ABT1 CTBP2 TCF7L2 SLC35G6 TADA1 DPH5 DPF2 NEMF WBP1L TMEM97 HCRTR1 NKX2-5 PNISR PIAS1 PPP6R2 BTAF1 OR1E2 UCHL5 LST1 UBE2Z TMEM64
LTBP3 SLC7A1 PEX1 SUCO SLX9 TFAP4 SET ASH2L TBC1D28 GOLGA6L6 CTNNB1 TDP2 MOK RBM34 NFATC2IP SOX10 ALG12 HEATR3 PCNT ACAP2 CS CYB5R4 NSD1 FSAF1 WASHC3
BTBD9 PIGH KRAS CHRND ODR4 TNS3 GDI2 PIK3CA MYCBP TMT1A ZNF622 OGDH ARHGAP11B OPA1 TSLIG1 RAB35 TAF13 TRNP1 DOCK6 SCYL1 EAF1 FOXM1 BRMS1 WWTR1 ZNF174
SEPHS1 RBM4 DET1 NPIPB6 TAF1A PARN LIN54 SNX32 LARP1 LCN10 CREBBP IHO1 HNRNPA0 FIS1 CDRT15P3 SP1 ZMIZ1 DPH2 RHEB CIT USP17L5 RAB10 DNMT1 TEAD4 ARPC2
LRCH4 POLR1G TRAK1 AMY2A TEAD1 ACLY EEF1E1 CAMLG TUBB4B RBX1 ABCG1 KMT2D IGF1R DERL2 GEMIN2 DNAJC21 RSPH9 PTMA TEPSIN TUBD1 CLK2 BOLA2 ACOT12 OGFOD1 E2F1
SMARCA4 MED31 ACTR5 SOX9 DDN SPICE1 PRAMEF5 DYRK1A CHTF18 HNF1B SLC4A5 KHDRBS1 RBFOX2 MUS81 SEC24A PTAR1 ITGB1 CEP55 TRIM49C LIN52 REXO2 CEP152 TREML2 PRAMEF17 SSB
UBIAD1 ACTR3 TRMT6 MPHOSPH6 SGPP1 TIPRL KRTAP4-7 PDCD6IP ATXN10 PCM1 CLPS OSBPL7 NUP37 LIMS1 CCDC137 ARHGAP23 STT3B KRT6A TPM4 SAMD4B CSH2 STK40 JHY GTF2F1 RAB11A
ARF6 RSU1 GATA3 C16orf86 ATP6V0D1 WDR83OS NPIPA5 CCDC106 KRTAP10-1 CTU1 KRTAP19-3 LSM10 LEMD2 PSMD9 AAAS DNAJB6 VPS72 ATMIN SLC3A2 RXRA WDR89 QRICH1 IPO5 CEP135 WDR48
DAXX KNTC1 CEP350 NF2 NAGLU TMED10 OVOL2 TFPT SPRR2G OR4N2 STN1 USE1 PTTG1 KRTAP10-9 COP1 GTF2H2 FLII NUP50 RELA DLG5 ABCB10 EXOC2 RPL26L1 DOLPP1 LINC02875
C8orf33 PCNX3 DPH1 CLCC1 VPS4B MCRS1 PPP6R3 FDX2 CASC3 SREBF1 PRP4K CYFIP1 EGLN2 ADAT3 EIF3J RFFL H4C12 ARHGEF7 RANBP1 CARM1 LRP5 GOLGA6L10 MT2A DROSHA INO80B
CEP68 MEX3A TRMT61A TRIT1 SMG8 CTAGE9 SNRPB2 KRT17 SMAGP MSL1 FGFR1OP2 NT5C3B MSRB1 FOXL2 RBM15 ADAR TAF3 EFR3A TEAD3 ZFTRAF1 TAF12 GPHRA LCE3A CCP110 SLC2A1
OR2A1 DPPA3 OST4 SLC39A10 PRR22 H2AC18 CTC1 OVCA2 MGAT1 CAB39 ESPN
